Organism: Homo sapiens
Source: MSigDB 2026.2.Hs, Human Phenotype Ontology

Members (24):
- ARNT2 (aryl hydrocarbon receptor nuclear translocator 2)
- CDC42BPB (CDC42 binding protein kinase beta)
- CDON (cell adhesion associated, oncogene regulated)
- FAAP100 (FA core complex associated protein 100)
- FGFR1 (fibroblast growth factor receptor 1)
- FOXA2 (forkhead box A2)
- GLI2 (GLI family zinc finger 2)
- GPR161 (G protein-coupled receptor 161)
- HESX1 (HESX homeobox 1)
- LHX4 (LIM homeobox 4)
- MAU2 (MAU2 sister chromatid cohesion factor)
- OTX2 (orthodenticle homeobox 2)
- POU1F1 (POU class 1 homeobox 1)
- PROKR2 (prokineticin receptor 2)
- PROP1 (PROP paired-like homeobox 1)
- PTBP1 (polypyrimidine tract binding protein 1)
- ROBO1 (roundabout guidance receptor 1)
- RSPO2 (R-spondin 2)
- SOX2 (SRY-box transcription factor 2)
- SOX3 (SRY-box transcription factor 3)
- STAG2 (STAG2 cohesin complex component)
- TBX4 (T-box transcription factor 4)
- WDR11 (WD repeat domain 11)
- WNT3 (Wnt family member 3)

Set: HP_SEPTO_OPTIC_DYSPLASIA
Septo-optic dysplasia. Underdevelopment of the optic nerve and absence of the septum pellucidum. [https://orcid.org/0009-0006-4530-3154]
Exact source: HP:0100842
